# castration

Organism: Homo sapiens
Source: Harmonizome dataset GeneRIF Biological Term Annotations
Set type: biological term
Association: gene-biological term associations from literature-supported statements describing functions of genes
Measurement: association by literature curation

Genes (49):
- ABCG2 (ATP binding cassette subfamily G member 2 (JR blood group))
- ADAM9 (ADAM metallopeptidase domain 9)
- AGTR1 (angiotensin II receptor type 1)
- AKR1C3 (aldo-keto reductase family 1 member C3)
- AKT1 (AKT serine/threonine kinase 1)
- ALCAM (activated leukocyte cell adhesion molecule)
- AR (androgen receptor)
- BAG3 (BAG cochaperone 3)
- CDH2 (cadherin 2)
- CHUK (component of inhibitor of nuclear factor kappa B kinase complex)
- CLU (clusterin)
- CRYM (crystallin mu)
- CXCR4 (C-X-C motif chemokine receptor 4)
- CYP17A1 (cytochrome P450 family 17 subfamily A member 1)
- DNMT1 (DNA methyltransferase 1)
- E2F1 (E2F transcription factor 1)
- ERBB3 (erb-b2 receptor tyrosine kinase 3)
- FOXA1 (forkhead box A1)
- GLI2 (GLI family zinc finger 2)
- HSD17B2 (hydroxysteroid 17-beta dehydrogenase 2)
- HSPA5 (heat shock protein family A (Hsp70) member 5)
- IGF1 (insulin like growth factor 1)
- IGFBP1 (insulin like growth factor binding protein 1)
- IL6 (interleukin 6)
- KLK3 (kallikrein related peptidase 3)
- KRT5 (keratin 5)
- MDK (midkine)
- MID1 (midline 1)
- MIR146A (microRNA 146a)
- MIR221 (microRNA 221)
- MIR222 (microRNA 222)
- MIR23B (microRNA 23b)
- MIR27B (microRNA 27b)
- MYB (MYB proto-oncogene, transcription factor)
- NAIP (NLR family apoptosis inhibitory protein)
- NRG1 (neuregulin 1)
- PARP1 (poly(ADP-ribose) polymerase 1)
- PRDX2 (peroxiredoxin 2)
- RELA (RELA proto-oncogene, NF-kB subunit)
- RNF41 (ring finger protein 41)
- SHBG (sex hormone binding globulin)
- SLCO1B3 (solute carrier organic anion transporter family member 1B3)
- SLCO2B1 (solute carrier organic anion transporter family member 2B1)
- SOX2 (SRY-box transcription factor 2)
- SRC (SRC proto-oncogene, non-receptor tyrosine kinase)
- UGT2B15 (UDP glucuronosyltransferase family 2 member B15)
- UGT2B17 (UDP glucuronosyltransferase family 2 member B17)
- XRCC6 (X-ray repair cross complementing 6)
- YBX1 (Y-box binding protein 1)
